cfa-miR-8891
Canis lupus familiaris, miRDB v6.0

Method: targets predicted by MirTarget, scored from 50 to 100; a score above 80 is most likely real

Predicted targets, score 80 to 90 (17):
- ASIC1 (acid sensing ion channel subunit 1)
- ATL1 (atlastin GTPase 1)
- CRHR1 (corticotropin releasing hormone receptor 1)
- ETV1 (ETS variant transcription factor 1)
- KANSL1L (KAT8 regulatory NSL complex subunit 1 like)
- KCTD16 (potassium channel tetramerization domain containing 16)
- KIAA0930 (KIAA0930)
- MKRN1 (makorin ring finger protein 1)
- OSGEPL1 (O-sialoglycoprotein endopeptidase like 1)
- SCN1A (sodium voltage-gated channel alpha subunit 1)
- SERINC5 (serine incorporator 5)
- STX17 (syntaxin 17)
- TFCP2L1 (transcription factor CP2 like 1)
- TSTD2 (thiosulfate sulfurtransferase like domain containing 2)
- TTC21B (tetratricopeptide repeat domain 21B)
- UPF1 (UPF1 RNA helicase and ATPase)
- ZNF106 (zinc finger protein 106)

Predicted targets, score 90 to 100 (11):
- ANGPTL5 (angiopoietin like 5)
- CLCN5 (chloride voltage-gated channel 5)
- DLG2 (discs large MAGUK scaffold protein 2)
- EPHA7 (EPH receptor A7)
- GGCT (gamma-glutamylcyclotransferase)
- IFNAR2 (interferon alpha and beta receptor subunit 2)
- LAMP1 (lysosomal associated membrane protein 1)
- NIP7 (nucleolar pre-rRNA processing protein NIP7)
- PARP2 (poly(ADP-ribose) polymerase 2)
- ZC3H11D (zinc finger CCCH-type containing 11D)
- ZMYM2 (zinc finger MYM-type containing 2)

Transcript models since retired from RefSeq, score 80 or more (45):
XM_005633420, XM_005629632, XM_014122535, XM_005633419, XM_014120890, XM_005638839, XM_005640607, XM_005633423, XM_014109800, XM_003432964, XM_014122527, XM_014119938, XM_005633422, XM_014109805, XM_014113940, XM_014117226, XM_005638864, XM_005640608, XM_544061, XM_014110713, XM_014111781, XM_005628575, XM_005630146, XM_014110944, XM_014114766,
XM_014110716, XM_536601, XM_005633416, XM_014122532, XM_014112248, XM_544861, XM_005633417, XM_014122534, XM_014122526, XM_846414, XM_005641353, XM_005624197, XM_005616778, XM_005629634, XM_005633418, XM_532048, XM_005641352, XM_005640603, XM_014114195, XM_014119962
